# cone-rod dystrophy 18

Organism: Homo sapiens
Source: Rat Genome Database disease ontology annotations
Evidence codes: IAGP association of genotype and phenotype; ISS sequence or structural similarity

A cone-rod dystrophy that has material basis in homozygous mutation in the RAB28 gene on chromosome 4p15.

Genes annotated directly (1):
- RAB28 (RAB28, member RAS oncogene family): IAGP from ClinVar; IAGP from OMIM; IAGP from ClinVar PMID:23746546; 2 more

Identifier: DOID:0111024
Synonyms: CORD18; RAB28-RELATED DISORDERS
Parent terms: is a cone-rod dystrophy
